quetiapine
Homo sapiens, DSigDB

Evidence: ChEMBL activity

Targets (2):
- CYP3A4 (cytochrome P450 family 3 subfamily A member 4): Potency 12589.3 nM
- DRD2 (dopamine receptor D2)
